# hydroxylysine kinase activity

Organism: Xenopus laevis
Source: Gene Ontology annotations
Aspect: molecular function
Evidence codes: IEA electronic annotation

Catalysis of the reaction: erythro-5-hydroxy-L-lysine + GTP = 5-phosphonooxy-L-lysine + GDP + 2 H+.

Genes annotated directly (1):
- hykk.L (hydroxylysine kinase L homeolog): enables, IEA

Identifier: GO:0047992
Parent terms: is a phosphotransferase activity, alcohol group as acceptor; is a amino acid kinase activity
